Organism: Homo sapiens
Source: Enrichr library PFOCR Pathways 2023
Set type: genes read from a pathway figure of a published paper
Resource: https://pfocr.wikipathways.org/

Genes (11):
IL20, JAK2, EPO, TPO, IL22B, IL21, IL22, IL27, STAT4, STAT6, STAT3

Set: PMC7408575 F2
Study: PMC7408575
